WP_SENESCENCE_ASSOCIATED_SECRETORY_PHENOTYPE_SASP
Homo sapiens, MSigDB 2026.2.Hs, WikiPathways

Senescence associated secretory phenotype SASP

Exact source: WP3391

Members (113):
- ANAPC1 (anaphase promoting complex subunit 1)
- ANAPC10 (anaphase promoting complex subunit 10)
- ANAPC11 (anaphase promoting complex subunit 11)
- ANAPC15 (anaphase promoting complex subunit 15)
- ANAPC16 (anaphase promoting complex subunit 16)
- ANAPC2 (anaphase promoting complex subunit 2)
- ANAPC4 (anaphase promoting complex subunit 4)
- ANAPC5 (anaphase promoting complex subunit 5)
- ANAPC7 (anaphase promoting complex subunit 7)
- CCNA1 (cyclin A1)
- CCNA2 (cyclin A2)
- CDC16 (cell division cycle 16)
- CDC23 (cell division cycle 23)
- CDC26 (cell division cycle 26)
- CDC27 (cell division cycle 27)
- CDK2 (cyclin dependent kinase 2)
- CDK4 (cyclin dependent kinase 4)
- CDK6 (cyclin dependent kinase 6)
- CDKN1A (cyclin dependent kinase inhibitor 1A)
- CDKN1B (cyclin dependent kinase inhibitor 1B)
- CDKN2A (cyclin dependent kinase inhibitor 2A)
- CDKN2B (cyclin dependent kinase inhibitor 2B)
- CDKN2C (cyclin dependent kinase inhibitor 2C)
- CDKN2D (cyclin dependent kinase inhibitor 2D)
- CEBPB (CCAAT enhancer binding protein beta)
- CXCL8 (C-X-C motif chemokine ligand 8)
- EHMT1 (euchromatic histone lysine methyltransferase 1)
- EHMT2 (euchromatic histone lysine methyltransferase 2)
- ENSG00000274559
- FOS (Fos proto-oncogene, AP-1 transcription factor subunit)
- FZR1 (fizzy and cell division cycle 20 related 1)
- H2AB1 (H2A.B variant histone 1)
- H2AC14 (H2A clustered histone 14)
- H2AC18 (H2A clustered histone 18)
- H2AC19 (H2A clustered histone 19)
- H2AC20 (H2A clustered histone 20)
- H2AC4 (H2A clustered histone 4)
- H2AC6 (H2A clustered histone 6)
- H2AC7 (H2A clustered histone 7)
- H2AC8 (H2A clustered histone 8)
- H2AJ (H2A.J histone)
- H2AX (H2A.X variant histone)
- H2AZ1 (H2A.Z variant histone 1)
- H2AZ2 (H2A.Z variant histone 2)
- H2BC1 (H2B clustered histone 1)
- H2BC10 (H2B clustered histone 10)
- H2BC11 (H2B clustered histone 11)
- H2BC12 (H2B clustered histone 12)
- H2BC12L (H2B clustered histone 12 like)
- H2BC13 (H2B clustered histone 13)
- H2BC14 (H2B clustered histone 14)
- H2BC15 (H2B clustered histone 15)
- H2BC17 (H2B clustered histone 17)
- H2BC21 (H2B clustered histone 21)
- H2BC26 (H2B clustered histone 26)
- H2BC3 (H2B clustered histone 3)
- H2BC4 (H2B clustered histone 4)
- H2BC5 (H2B clustered histone 5)
- H2BC6 (H2B clustered histone 6)
- H2BC7 (H2B clustered histone 7)
- H2BC8 (H2B clustered histone 8)
- H2BC9 (H2B clustered histone 9)
- H3-3A (H3.3 histone A)
- H3-3B (H3.3 histone B)
- H3C1 (H3 clustered histone 1)
- H3C10 (H3 clustered histone 10)
- H3C11 (H3 clustered histone 11)
- H3C12 (H3 clustered histone 12)
- H3C13 (H3 clustered histone 13)
- H3C14 (H3 clustered histone 14)
- H3C15 (H3 clustered histone 15)
- H3C2 (H3 clustered histone 2)
- H3C3 (H3 clustered histone 3)
- H3C4 (H3 clustered histone 4)
- H3C6 (H3 clustered histone 6)
- H3C7 (H3 clustered histone 7)
- H3C8 (H3 clustered histone 8)
- H4C1 (H4 clustered histone 1)
- H4C11 (H4 clustered histone 11)
- H4C12 (H4 clustered histone 12)
- H4C13 (H4 clustered histone 13)
- H4C14 (H4 clustered histone 14)
- H4C15 (H4 clustered histone 15)
- H4C16 (H4 histone 16)
- H4C2 (H4 clustered histone 2)
- H4C3 (H4 clustered histone 3)
- H4C4 (H4 clustered histone 4)
- H4C5 (H4 clustered histone 5)
- H4C6 (H4 clustered histone 6)
- H4C8 (H4 clustered histone 8)
- H4C9 (H4 clustered histone 9)
- IGFBP7 (insulin like growth factor binding protein 7)
- IL1A (interleukin 1 alpha)
- IL6 (interleukin 6)
- JUN (Jun proto-oncogene, AP-1 transcription factor subunit)
- MAPK1 (mitogen-activated protein kinase 1)
- MAPK3 (mitogen-activated protein kinase 3)
- MAPK7 (mitogen-activated protein kinase 7)
- NFKB1 (nuclear factor kappa B subunit 1)
- RELA (RELA proto-oncogene, NF-kB subunit)
- RPS27A (ribosomal protein S27a)
- RPS6KA1 (ribosomal protein S6 kinase A1)
- RPS6KA2 (ribosomal protein S6 kinase A2)
- RPS6KA3 (ribosomal protein S6 kinase A3)
- STAT3 (signal transducer and activator of transcription 3)
- UBA52 (ubiquitin A-52 residue ribosomal protein fusion product 1)
- UBB (ubiquitin B)
- UBC (ubiquitin C)
- UBE2C (ubiquitin conjugating enzyme E2 C)
- UBE2D1 (ubiquitin conjugating enzyme E2 D1)
- UBE2E1 (ubiquitin conjugating enzyme E2 E1)
- UBE2S (ubiquitin conjugating enzyme E2 S)
- VENTX (VENT homeobox)
